Organism: Homo sapiens
Source: Harmonizome dataset HuGE Navigator Gene-Phenotype Associations
Set type: phenotype
Association: gene-phenotype associations by automated GWAS curation
Measurement: genetic association by text-mining

Genes (523):
ABCA1, ABCA4, ABCB1, ACTN1, ADAM17, ADH1A, ADH1B, ADH1C, ADH4, ADH5, ADTRP, AHCY, AHR, AIP, ALDH1A1, ALDH1L1, ALX3, ALX4, AMELX, AMT, ANKS6, APC, APEX1, APOA1, APOA5,
APOB, APOC2, APOE, ARHGAP29, ARHGAP35, ARMC2, ARNT, ARNT2, ARVCF, ASL, ASS1, ATIC, ATR, AUH, AXIN1, AXIN2, BAMBI, BARX1, BARX2, BCL3, BHMT, BHMT2, BMP10, BMP2, BMP4,
BMP6, BMP7, BMPR1A, BMPR1B, BMPR2, BSPRY, C1QTNF3, C9orf43, CASR, CBS, CCDC26, CCL2, CCR1, CCR6, CCT3, CD44, CDH1, CDH2, CDKN1C, CEACAM19, CETP, CFC1, CHD7, CHDH, CHKA,
CHL1, CHRNA4, CHUK, CKM, CLPTM1, COL11A1, COL11A2, COL27A1, COL2A1, COL4A3, COL4A4, COL8A1, COMT, CRABP1, CRB2, CRELD1, CRHR1, CRISPLD1, CRISPLD2, CRMP1, CTH, CTNNB1, CUX2, CYLC2, CYP1A1,
CYP1A2, CYP1B1, CYP2D6, CYP2E1, CYP3A7, DCAF4L2, DCPH1, DEFB1, DENND1A, DHCR24, DHCR7, DHFR, DKK1, DLX1, DLX2, DLX3, DLX4, DLX5, DLX6, DMD, DMGDH, DPF3, DSP, DVL1, DVL2,
EDN1, EGF, EGFR, EGR3, ELAVL2, EMX2, EPHB2, EPHB3, EPHX1, EPS15, ERBB2, ERCC2, ERCC4, ESR1, ESR2, ESRRB, ETV5, EVC, EVC2, EYA1, F13A1, FAM120C, FBP1, FGF1, FGF10,
FGF12, FGF18, FGF2, FGF4, FGF5, FGF7, FGF8, FGF9, FGFBP1, FGFR1, FGFR2, FGFR3, FGFR4, FILIP1L, FKBP5, FLNB, FN1, FOLH1, FOLR1, FOLR2, FOLR3, FOXC2, FOXE1, FOXF2, FOXH1,
FOXN1, FOXN3, FOXO3, FOXP2, FRAS1, FSCN1, FST, FTCD, FYN, FZD1, FZD10, FZD2, FZD4, FZD7, FZD8, GABBR2, GABRA6, GABRB3, GAD1, GAD2, GADD45G, GART, GDF1, GDF6, GIPC2,
GJA1, GJB2, GLI2, GLI3, GNMT, GOLGA1, GREM1, GRID2, GSK3B, GSTA4, GSTM1, GSTM3, GSTP1, GSTT1, HAND2, HDAC4, HEMGN, HIC1, HIF1A, HNF1A, HOXA7, HOXB6, HS3ST5, HSD11B2, HSDL2,
HSF2, HSP90AA1, HYAL1, IDH1, IFNK, IKBKE, IKZF3, INHBA, INHBB, IRF6, IRF9, ISL1, ITGB3, JAG1, JAG2, KCNJ2, KREMEN1, KRT14, KRT18, LAMA4, LCAT, LDLR, LEF1, LEFTY1, LEFTY2,
LHX8, LIMK1, LINC00474, LIPC, LMX1B, LORICRIN, LPL, MAF, MAFB, MAOA, MAPKAP1, MAPT, MARK4, MAT1A, MAT2A, MAT2B, MECOM, MID1, MKX, MLPH, MMEL1, MMP1, MMP13, MMP14, MMP2,
MMP25, MMP3, MMP9, MORN5, MSC, MSX1, MSX2, MT1A, MT4, MTHFD1, MTHFD1L, MTHFD2, MTHFR, MTHFS, MTR, MTRF1L, MTRR, MVB12B, MYC, MYH14, MYH9, MYL2, NAT1, NAT2, NAXE,
NBN, NECTIN1, NECTIN2, NECTIN3, NIPBL, NNMT, NOG, NOS3, NOTCH3, NPPB, NPY, NQO1, NR3C1, NR4A3, NR6A1, NRXN2, NRXN3, NSD2, NT5DC1, NTN1, OFC1, OFD1, OGG1, OR1K1, OR1N2,
OSR1, OSR2, OSTM1, PAFAH1B1, PAH, PAK1IP1, PALM2AKAP2, PAPPA, PAX3, PAX6, PAX7, PAX8, PAX9, PBX3, PCYT1A, PDGFC, PDGFRA, PDSS2, PEMT, PEX7, PHF8, PIAS1, PIAS2, PIPOX, PITPNC1,
PITX1, PITX2, PKN2, PKP1, POMT1, PON1, PRDM16, PRR20A, PRRX1, PRRX2, PRSS35, PRUNE1, PTCH1, PTCH2, PTEN, PTPN11, PTPN3, PVR, QRSL1, RAI1, RARA, RARB, RARG, RBFOX3, RET,
RFC1, RIPK3, RNF217, ROR1, ROR2, RPL12, RSPO3, RUNX2, RWDD1, RXRG, RYK, SALL1, SALL2, SALL3, SALL4, SAR1A, SASH1, SATB2, SC5D, SCD5, SCML4, SCN3B, SDC2, SERINC1, SERPINA6,
SET, SH2D3C, SHFM3, SHH, SHMT1, SHMT2, SIX3, SKI, SLC12A5, SLC19A1, SLC25A13, SLC25A25, SLC26A2, SLC2A12, SLC30A1, SLC30A4, SLC30A5, SLC39A1, SLC39A3, SLC6A4, SLC7A11, SLC7A5, SMAD1, SMAD2, SMAD3,
SMAD4, SNAI1, SNAI2, SNAP91, SNX3, SNX30, SOX1, SOX5, SOX9, SP100, SP8, SPAM1, SPP1, SPPL2C, SPPL3, SPRY2, SPTLC1, STAT3, STAT5B, STK32B, STOM, STX18, SUGT1P4-STRA6LP-CCDC180, SULT1A1, SUMO1,
SUMO2, SUMO3, SUSD1, TAAR6, TBC1D2, TBX1, TBX10, TBX15, TBX21, TBX22, TBX4, TCF21, TCN1, TCN2, TCOF1, TFAP2A, TGFA, TGFB1, TGFB2, TGFB3, TGFBR1, TGFBR2, TGFBR3, TGIF1, THADA,
THRB, TIMP2, TIMP3, TLR4, TMEFF1, TMEM38B, TNC, TNFRSF10B, TNNT3, TNS1, TP63, TP73, TPH2, TRIM14, TRMO, TRPS1, TTLL11, TULP3, TWIST1, TYMS, UBE2D3, UFD1, UGT1A7, VAX1, VAX2,
VCL, WHRN, WNK3, WNT10A, WNT11, WNT3, WNT3A, WNT4, WNT5A, WNT6, WNT7A, WNT7B, WNT8A, WNT9B, WSB1, XRCC1, XRCC3, ZEB2, ZNF189, ZNF202, ZNF385B, ZNF462, ZNF618

Gene list: Cleft Lip
